Organism: Schizosaccharomyces pombe
Source: PomBase single-locus phenotype annotations

Genes whose perturbation gives this phenotype (1):
- meu17 (glucan-alpha-1,4-glucosidase): meu17-N383A,N409A (amino_acid_mutation, Overexpression, Electrophoretic mobility shift assay data) PMID:41203586

Phenotype: FYPO:0010039
Identifier: FYPO:0010039
